Organism: Danio rerio
Source: FishEnrichr library Phenotype GeneRIF Predicted zscore
Set type: genes predicted for the term from their co-expression with genes already linked to it

Genes (91):
- ajuba (ajuba LIM protein)
- akt2 (AKT serine/threonine kinase 2)
- alcamb (activated leukocyte cell adhesion molecule b)
- amotl2a (angiomotin like 2a)
- and1 (actinodin1)
- and2 (actinodin2)
- apela (apelin receptor early endogenous ligand)
- arf1 (ARF GTPase 1)
- bmp2b (bone morphogenetic protein 2b)
- bmp4 (bone morphogenetic protein 4)
- bms1 (BMS1 ribosome biogenesis factor)
- boc (BOC cell adhesion associated, oncogene regulated)
- ccnd1 (cyclin D1)
- cdh2 (cadherin 2, type 1, N-cadherin (neuronal))
- cdkn1ca (cyclin dependent kinase inhibitor 1Ca)
- cdon (cell adhesion associated, oncogene regulated)
- cdx4 (caudal type homeobox 4)
- celf1 (cugbp, Elav-like family member 1)
- cyp26a1 (cytochrome P450 family 26 subfamily A member 1)
- ddx39ab (DExD-box helicase 39Ab)
- dkc1 (dyskerin pseudouridine synthase 1)
- dlc (deltaC)
- dld (deltaD)
- dlx3b (distal-less homeobox 3b)
- dlx5a (distal-less homeobox 5a)
- dpy30 (dpy-30 histone methyltransferase complex regulatory subunit)
- dvl2 (dishevelled segment polarity protein 2)
- elavl1a (ELAV like RNA binding protein 1a)
- epha4a (eph receptor A4a)
- ephb4b (eph receptor B4b)
- etv4 (ETS variant transcription factor 4)
- etv5b (ETS variant transcription factor 5b)
- eve1 (even-skipped-like1)
- ewsr1a (EWS RNA binding protein 1a)
- fbl (fibrillarin rRNA 2'-O-methyltransferase)
- fgf24 (fibroblast growth factor 24)
- fgf3 (fibroblast growth factor 3)
- fgfr1a (fibroblast growth factor receptor 1a)
- fus (FUS DNA/RNA binding protein)
- fzd7a (frizzled class receptor 7a)
- fzd7b (frizzled class receptor 7b)
- gli2b (GLI family zinc finger 2b)
- gpc4 (glypican 4)
- hdac1 (histone deacetylase 1)
- her12 (hairy-related 12)
- her2 (hairy-related 2)
- hes6 (hes family bHLH transcription factor 6)
- hey1 (hes related family bHLH transcription factor with YRPW motif 1)
- hmcn2 (hemicentin 2)
- id1 (inhibitor of DNA binding 1, HLH protein)
- itga8 (integrin subunit alpha 8)
- leo1 (LEO1 component of Paf1/RNA polymerase II complex)
- lfng (LFNG O-fucosylpeptide 3-beta-N-acetylglucosaminyltransferase)
- metap2b (methionyl aminopeptidase 2b)
- msgn1 (mesogenin 1)
- net1 (neuroepithelial cell transforming 1)
- nog1 (noggin 1)
- nr2e1 (nuclear receptor subfamily 2, group E, member 1)
- nrarpa (NOTCH regulated ankyrin repeat protein a)
- olig4 (oligodendrocyte transcription factor 4)
- pard6gb (par-6 family cell polarity regulator gamma b)
- pcdh18b (protocadherin 18b)
- pes1 (pescadillo ribosomal biogenesis factor 1)
- prickle1b (prickle homolog 1b)
- prim1 (DNA primase subunit 1)
- rbmx (RNA binding motif protein X-linked)
- sae1 (SUMO1 activating enzyme subunit 1)
- selenoh (selenoprotein H)
- serpinh1b (serpin peptidase inhibitor, clade H (heat shock protein 47), member 1b)
- slc43a1a (solute carrier family 43 member 1a)
- smarca4a (SWI/SNF related BAF chromatin remodeling complex subunit ATPase 4a)
- smo (smoothened, frizzled class receptor)
- snai1a (snail family zinc finger 1a)
- snu13b (SNU13 homolog, small nuclear ribonucleoprotein b (U4/U6.U5))
- sox11a (SRY-box transcription factor 11a)
- sox11b (SRY-box transcription factor 11b)
- sox5 (SRY-box transcription factor 5)
- sp9 (sp9 transcription factor)
- ssrp1a (structure specific recognition protein 1a)
- tbxta (T-box transcription factor Ta)
- tfap2a (transcription factor AP-2 alpha)
- ube2ib (ubiquitin-conjugating enzyme E2Ib)
- vangl2 (VANGL planar cell polarity protein 2)
- vap (vascular associated protein)
- vox (ventral homeobox)
- vrtn (vertebrae development associated)
- wls (Wnt ligand secretion mediator)
- wnt5b (wingless-type MMTV integration site family, member 5b)
- yap1 (Yes1 associated transcriptional regulator)
- ybx1 (Y box binding protein 1)
- znf503 (zinc finger protein 503)

Gene list: somite 11
